# GO0043651 linoleic acid metabolic process

Organism: Mus musculus
Source: miEAA, miRWalk GO mature

microRNAs (1):
- mmu-miR-124-3p
